Disease: Delta-Thalassemia
Species: Rattus norvegicus
Database: Rat Genome Database disease ontology annotations
Description: A hereditary disorder characterized by reduced or absent DELTA-GLOBIN thus effecting the level of HEMOGLOBIN A2, a minor component of adult hemoglobin monitored in the diagnosis of BETA-THALASSEMIA.
Identifier: DOID:9008244
Synonyms: delta-0-thalassemia; delta-Thalassemias; HBD-RELATED DISORDER
Parent terms: is a thalassemia
Child terms with annotated genes: delta beta-thalassemia (4)
Evidence codes: ISO sequence orthology

Genes annotated directly (1):
- Hbb-bs (hemoglobin, beta adult s chain): ISO from ClinVar PMID:12402333

Further genes annotated to more specific terms (3):
Bcl11a, Hbb-b1, Hbg1
